activation of reciprocal meiotic recombination
Saccharomyces cerevisiae S288C, Gene Ontology annotations

Any process that starts the inactive process of reciprocal meiotic recombination. Reciprocal meiotic recombination is the cell cycle process in which double strand breaks are formed and repaired through a double Holliday junction intermediate.

Identifier: GO:0010846
Parent terms: is a positive regulation of reciprocal meiotic recombination
Aspect: biological process
Evidence codes: IMP mutant phenotype

Genes annotated directly (1):
- HOP1 (Hop1p): involved in, IMP PMID:38332377
